# Gastrulation

Organism: Rattus norvegicus
Source: Reactome, Enrichment Map gene sets
Note: members projected from human orthologs

Genes (3):
Tfap2a, Tfap2b, Tfap2c

Identifier: R-RNO-9758941.1
